ABC-type ferric iron transporter activity
Pseudomonas aeruginosa PAO1, Gene Ontology annotations

Enables the transfer of a solute or solutes from one side of a membrane to the other according to the reaction: ATP + H2O + Fe3+(out) = ADP + phosphate + Fe3+(in).

Identifier: GO:0015408
Synonyms: ABC-type Fe3+ transporter; ferric ABC transporter
Parent terms: is a ferric iron transmembrane transporter activity; is a ATPase-coupled monoatomic cation transmembrane transporter activity; is a ABC-type transporter activity
Aspect: molecular function
Evidence codes: IEA electronic annotation

Genes annotated directly (1):
- PA3538 (ABC transporter ATP-binding protein): enables, IEA
